Disease: alcohol dependence
Species: Xenopus tropicalis
Database: Alliance of Genome Resources disease annotations
Description: A substance dependence that is characterized by tolerance, withdrawal symptoms, increasing use, persistent desire to decrease consumption, time spent obtaining or recovering from alcohol caused by a physical and psychological dependence on alcohol.
Identifier: DOID:0050741
Synonyms: alcohol addiction; alcoholism
Parent terms: is a Alcohol-Related Disorders; is a substance dependence
Evidence codes: IEA electronic annotation

Associated genes (154):
- adcyap1: implicated via orthology, IEA based on ADCYAP1 (Hsa)
- adh1a: implicated via orthology, IEA based on ADH1B (Hsa), ADH1C (Hsa)
- adh1b: implicated via orthology, IEA based on ADH1B (Hsa), ADH1C (Hsa)
- adh1c (alcohol dehydrogenase 1C (class I), gamma polypeptide): implicated via orthology, IEA based on ADH1B (Hsa), ADH1C (Hsa)
- adh4: implicated via orthology, IEA based on ADH4 (Hsa)
- adh6: implicated via orthology, IEA based on ADH1B (Hsa), ADH1C (Hsa)
- adh7: implicated via orthology, IEA based on ADH1B (Hsa), ADH1C (Hsa)
- adra2a: marker via orthology, IEA based on Adra2a (Rno) | implicated via orthology, IEA based on ADRA2A (Hsa)
- ago1 (argonaute 1, RISC catalytic component): implicated via orthology, IEA based on AGO1 (Hsa)
- ago2: implicated via orthology, IEA based on AGO2 (Hsa)
- ahr: marker via orthology, IEA based on AHR (Hsa)
- akr1c2: implicated via orthology, IEA based on AKR1C3 (Hsa)
- akr1c3: implicated via orthology, IEA based on AKR1C3 (Hsa)
- akr1c4 (aldo-keto reductase family 1, member C4): implicated via orthology, IEA based on AKR1C3 (Hsa)
- akt1: implicated via orthology, IEA based on Akt1 (Rno)
- aldh2: implicated via orthology, IEA based on ALDH2 (Hsa)
- alk: implicated via orthology, IEA based on ALK (Hsa)
- angpt1: implicated via orthology, IEA based on ANGPT1 (Hsa)
- ankk1: implicated via orthology, IEA based on ANKK1 (Hsa)
- app (amyloid beta precursor protein): marker via orthology, IEA based on App (Rno)
- ar (androgen receptor): implicated via orthology, IEA based on AR (Hsa)
- arrb2 (arrestin beta 2): marker via orthology, IEA based on Arrb2 (Rno)
- avp: marker via orthology, IEA based on AVP (Hsa), Avp (Rno)
- avpr1b: marker via orthology, IEA based on Avpr1b (Rno)
- bdnf: marker via orthology, IEA based on Bdnf (Rno) | implicated via orthology, IEA based on BDNF (Hsa)
- bmal1: implicated via orthology, IEA based on BMAL1 (Hsa)
- bmal2: implicated via orthology, IEA based on BMAL2 (Hsa)
- bptf: implicated via orthology, IEA based on BPTF (Hsa)
- cacna1c: marker via orthology, IEA based on Cacna1c (Rno)
- calm1 (calmodulin 1 (phosphorylase kinase, delta)): implicated via orthology, IEA based on Calm1 (Rno), Calm2 (Rno), Calm3 (Rno)
- calm2: implicated via orthology, IEA based on Calm1 (Rno), Calm2 (Rno), Calm3 (Rno)
- camk4: implicated via orthology, IEA based on CAMK4 (Hsa)
- cartpt: implicated via orthology, IEA based on CARTPT (Hsa)
- cck: implicated via orthology, IEA based on CCK (Hsa)
- ccser1: implicated via orthology, IEA based on CCSER1 (Hsa)
- ces2.7: marker via orthology, IEA based on CES1 (Hsa)
- chrna3l: implicated via orthology, IEA based on CHRNA3 (Hsa)
- chrnb3: implicated via orthology, IEA based on CHRNB3 (Hsa)
- cnr1: marker via orthology, IEA based on Cnr1 (Rno)
- comt: implicated via orthology, IEA based on COMT (Hsa)
- comt.2: implicated via orthology, IEA based on COMT (Hsa)
- cpe (carboxypeptidase E): implicated via orthology, IEA based on CPE (Hsa)
- creb1: marker via orthology, IEA based on Creb1 (Rno) | implicated via orthology, IEA based on CREB1 (Hsa), Creb1 (Rno)
- crh (corticotropin releasing hormone): implicated via orthology, IEA based on Crh (Rno)
- crh.2: implicated via orthology, IEA based on Crh (Rno)
- cyp3a4: implicated via orthology, IEA based on Cyp3a2 (Rno), Cyp3a23-3a1 (Rno)
- cyp3a4.2: implicated via orthology, IEA based on Cyp3a2 (Rno), Cyp3a23-3a1 (Rno)
- cyp3a5: implicated via orthology, IEA based on Cyp3a2 (Rno), Cyp3a23-3a1 (Rno)
- dagla: marker via orthology, IEA based on Dagla (Rno)
- dbi: implicated via orthology, IEA based on DBI (Hsa)
- dgcr8: implicated via orthology, IEA based on DGCR8 (Hsa)
- drd1: implicated via orthology, IEA based on Drd1 (Rno)
- drd2: implicated via orthology, IEA based on DRD2 (Hsa) | marker via orthology, IEA based on Drd2 (Rno)
- drd4: implicated via orthology, IEA based on DRD4 (Hsa)
- fmn1: implicated via orthology, IEA based on FMN1 (Hsa)
- fos: marker via orthology, IEA based on Fos (Rno)
- fosb: marker via orthology, IEA based on Fosb (Rno)
- fyn: implicated via orthology, IEA based on FYN (Hsa)
- gabbr1: implicated via orthology, IEA based on GABBR1 (Hsa); IEA based on GABBR1 (Hsa), Gabbr1 (Rno)
- gabra2: implicated via orthology, IEA based on GABRA2 (Hsa)
- gabrb3: implicated via orthology, IEA based on GABRB3 (Hsa)
- gabrd: marker via orthology, IEA based on Gabrd (Rno)
- gabrg2: implicated via orthology, IEA based on GABRG2 (Hsa)
- gad1: implicated via orthology, IEA based on GAD1 (Hsa)
- gad2: implicated via orthology, IEA based on GAD2 (Hsa)
- gdnf: marker via orthology, IEA based on GDNF (Hsa) | implicated via orthology, IEA based on Gdnf (Rno)
- gemin4: implicated via orthology, IEA based on GEMIN4 (Hsa)
- ggt1: marker via orthology, IEA based on Ggt1 (Rno)
- gphn: marker via orthology, IEA based on Gphn (Rno)
- gpsm1: implicated via orthology, IEA based on Gpsm1 (Rno)
- grin2a: implicated via orthology, IEA based on GRIN2A (Hsa)
- grm5: implicated via orthology, IEA based on Grm5 (Rno)
- gstt1: implicated via orthology, IEA based on GSTT1 (Hsa)
- hmgb1 (high mobility group box 1): marker via orthology, IEA based on HMGB1 (Hsa)
- htr1a: implicated via orthology, IEA based on HTR1A (Hsa)
- htr1b: implicated via orthology, IEA based on HTR1B (Hsa)
- htr2a: marker via orthology, IEA based on Htr2a (Rno) | implicated via orthology, IEA based on HTR2A (Hsa), Htr2a (Rno); IEA based on HTR2A (Hsa)
- htr3a: marker via orthology, IEA based on Htr3a (Rno); IEA based on HTR3A (Hsa) | implicated via orthology, IEA based on HTR3A (Hsa)
- igf1r: implicated via orthology, IEA based on InR (Dme)
- insr: implicated via orthology, IEA based on InR (Dme)
- insrr (insulin receptor related receptor): implicated via orthology, IEA based on InR (Dme)
- kcnb2: implicated via orthology, IEA based on KCNB2 (Hsa)
- lep (leptin): implicated via orthology, IEA based on LEP (Hsa) | marker via orthology, IEA based on LEP (Hsa), Lep (Rno)
- LOC100135405: implicated via orthology, IEA based on COMT (Hsa)
- LOC100485927: marker via orthology, IEA based on TLR2 (Hsa)
- LOC100486839 (alcohol dehydrogenase 1): implicated via orthology, IEA based on ADH1B (Hsa), ADH1C (Hsa)
- LOC100487054: implicated via orthology, IEA based on Cyp3a2 (Rno), Cyp3a23-3a1 (Rno)
- LOC100487777: implicated via orthology, IEA based on ADH1B (Hsa), ADH1C (Hsa)
- LOC100487846 (cytochrome P450 3A8): implicated via orthology, IEA based on Cyp3a2 (Rno), Cyp3a23-3a1 (Rno)
- LOC100488099: implicated via orthology, IEA based on ADH1B (Hsa), ADH1C (Hsa)
- LOC100494106: marker via orthology, IEA based on CYP2D6 (Hsa)
- LOC100494522: implicated via orthology, IEA based on AKR1C3 (Hsa)
- LOC100495359: marker via orthology, IEA based on CYP2D6 (Hsa)
- LOC100495518 (cytochrome P450 2D17): marker via orthology, IEA based on CYP2D6 (Hsa)
- LOC100497196: marker via orthology, IEA based on PRL (Hsa)
- LOC100498019: marker via orthology, IEA based on PRL (Hsa)
- LOC101731511: marker via orthology, IEA based on CYP2D6 (Hsa)
- LOC101733893: implicated via orthology, IEA based on AKR1C3 (Hsa)
- LOC116406435: implicated via orthology, IEA based on AKR1C3 (Hsa)
- LOC116409681 (aldo-keto reductase family 1 member C15-like): implicated via orthology, IEA based on AKR1C3 (Hsa)
- LOC116410450: marker via orthology, IEA based on CYP2D6 (Hsa)
- LOC734139: implicated via orthology, IEA based on AKR1C3 (Hsa)
- mapk1: implicated via orthology, IEA based on Mapk1 (Rno)
- mapt: marker via orthology, IEA based on Mapt (Rno)
- mc4r: implicated via orthology, IEA based on Mc4r (Rno)
- mgll: marker via orthology, IEA based on Mgll (Rno)
- ncam1: implicated via orthology, IEA based on NCAM1 (Hsa)
- ngf: marker via orthology, IEA based on NGF (Hsa), Ngf (Rno)
- ngfr: marker via orthology, IEA based on Ngfr (Rno)
- nkain2: implicated via orthology, IEA based on NKAIN2 (Hsa)
- npy: implicated via orthology, IEA based on NPY (Hsa)
- npy2r (neuropeptide Y receptor Y2): implicated via orthology, IEA based on NPY2R (Hsa)
- nr3c1: implicated via orthology, IEA based on NR3C1 (Hsa), Nr3c1 (Rno)
- nr3c2: marker via orthology, IEA based on Nr3c2 (Rno)
- nrm: implicated via orthology, IEA based on NRM (Hsa)
- nrxn3: implicated via orthology, IEA based on NRXN3 (Hsa)
- ntrk2 (neurotrophic receptor tyrosine kinase 2): implicated via orthology, IEA based on NTRK2 (Hsa)
- ntsr1 (neurotensin receptor 1 (high affinity)): implicated via orthology, IEA based on NTSR1 (Hsa)
- nucb2: marker via orthology, IEA based on Nucb2 (Rno)
- oprd1: implicated via orthology, IEA based on OPRD1 (Hsa)
- oprk1: marker via orthology, IEA based on OPRK1 (Hsa), Oprk1 (Rno) | implicated via orthology, IEA based on OPRK1 (Hsa)
- oprl1: implicated via orthology, IEA based on Oprl1 (Rno)
- oprm1: implicated via orthology, IEA based on OPRM1 (Hsa)
- oxtr: implicated via orthology, IEA based on OXTR (Hsa); IEA based on OXTR (Hsa), Oxtr (Rno)
- pde4b: implicated via orthology, IEA based on PDE4B (Hsa)
- pdyn: implicated via orthology, IEA based on PDYN (Hsa) | marker via orthology, IEA based on PDYN (Hsa), Pdyn (Rno)
- per2: marker via orthology, IEA based on PER2 (Hsa)
- pknox2: implicated via orthology, IEA based on PKNOX2 (Hsa)
- pnoc: implicated via orthology, IEA based on Pnoc (Rno)
- pomc: marker via orthology, IEA based on POMC (Hsa), Pomc (Rno)
- prl: marker via orthology, IEA based on PRL (Hsa)
- prl.2: marker via orthology, IEA based on PRL (Hsa)
- rela: implicated via orthology, IEA based on Rela (Rno)
- rgs4: implicated via orthology, IEA based on RGS4 (Hsa)
- rgs6: implicated via orthology, IEA based on RGS6 (Hsa)
- rps6kb1: implicated via orthology, IEA based on S6k (Dme)
- sigmar1: marker via orthology, IEA based on Sigmar1 (Rno) | implicated via orthology, IEA based on SIGMAR1 (Hsa)
- slc1a2: implicated via orthology, IEA based on Slc1a2 (Rno)
- slc29a1: implicated via orthology, IEA based on Slc29a1 (Mmu) | marker via orthology, IEA based on Slc29a1 (Rno)
- slc2a1: implicated via orthology, IEA based on Slc2a1 (Rno)
- slc6a1: implicated via orthology, IEA based on SLC6A1 (Hsa)
- slc6a2 (solute carrier family 6 member 2): implicated via orthology, IEA based on SLC6A2 (Hsa)
- slc6a4 (solute carrier family 6 (neurotransmitter transporter), member 4): implicated via orthology, IEA based on SLC6A4 (Hsa)
- slc7a11: marker via orthology, IEA based on Slc7a11 (Rno)
- srd5a1: implicated via orthology, IEA based on SRD5A1 (Hsa)
- t2r6: implicated via orthology, IEA based on TAS2R16 (Hsa)
- tacr3 (tachykinin receptor 3): implicated via orthology, IEA based on TACR3 (Hsa)
- tlr2 (toll like receptor 2): marker via orthology, IEA based on TLR2 (Hsa)
- tlr3: marker via orthology, IEA based on TLR3 (Hsa)
- tph2: implicated via orthology, IEA based on TPH2 (Hsa)
- ttc12: implicated via orthology, IEA based on TTC12 (Hsa)
- vwf: marker via orthology, IEA based on VWF (Hsa)
- XB5769266: marker via orthology, IEA based on CYP2D6 (Hsa)
- XB5895996: implicated via orthology, IEA based on AKR1C3 (Hsa)
